Organism: Mus musculus
Source: MSigDB 2026.2.Mm, Mammalian Phenotype Ontology

Members (9):
Cd79a, Crebbp, Cycs, Ikzf1, Prkdc, Sox4, Syk, Tcf3, Xrcc6

Gene set: MP_ABSENT_PRE_B_CELLS
absence of the cells in the B lymphocyte lineage that have undergone VDJ rearrangement of the immunoglobulin heavy chain and are in the process of V-J rearrangement of the light chain: these cells express mu heavy chain on the cell surface
Exact source: MP:0000238
